Organism: Mus musculus
Source: Enrichr library ChEA 2022
Set type: target genes near binding peaks of a transcription factor in ChIP experiments
Resource: https://maayanlab.cloud/chea3/

Genes (1585):
St8sia6 Cpt2 Rcsd1 Tfap2e Smpdl3b Pramel14 Pramel15 Dhcr24 Zmym6 Magoh Armc3 Kpna6 Smcp Plekhg5 Ctse 2510039O18Rik Fgr Zfp46 Pef1 Kif26b Sgcg Tor1aip1 Ppp1r12b Laptm5 Gbp2
Trit1 Grid1 ZNF362 Spata21 Lrrc7 Tgfb2 Usp1 C8a Lamc1 Mmel1 Il22ra1 Cyb5rl Atf6 Zbtb8a S100a16 Mrpl37 Aldh4a1 Hsd17b6 Clpb Adra2a Dusp10 Gdi2 Foxd2 Chst1 Cul2
Pogk Fam72a Snrnp40 Akirin1 Fli1 Wdr47 Grk5 Epha8 Zbtb48 Gng4 Pde4b Sgms1 Pla2g4a Csf3r FAM72D Mpp7 Pla2g2e Ctnna3 Cdkn2c Fblim1 Faah Edaradd S100pbp Jakmip3 Adcy10
Fmo3 Tor3a Apcs Tas1r1 Muc5b Znhit6 NBPF14 Ikbke Nphs2 Osbpl9 Vwa2 Artn Tnfrsf25 Syt6 Dclre1b Acap3 Soat1 ZNF684 Pgd Zp4-ps Cdc14a Guca2b Crocc Lrrc39 Tshb
Rlf Hpca Sufu Ptgfr Sh2d5 Park7 Mfap2 Nmnat2 Flg Hsd3b2 Nrap Gorab Ret Gnl2 Atp8b2 IFI6 Rabgap1l Prrx1 Padi6 Wdr26 Rap1a Chit1 Ptpn14 Rab38 Apbb1ip
Slc30a7 Kcnh1 Gpr88 Alpl Cort Hormad1 Nipal3 Id3 Rhoc Vim Plxna2 P4ha3 Itga8 AMY2A Mypn Mtmr11 Ddost Dnttip2 St3gal3 Fmn2 Tbx15 Tal1 Dmrta2 Tardbp Gtpbp4
Rimkla Slc25a33 Sgip1 Vangl1 Fcgr2b Faf1 Ttc39a Hp1bp3 Eps8l3 Larp4b Il6ra Odf2l Wls Slc22a15 Slc6a12 Cd5l Mtr Thnsl1 Arid1a Atp1a1 Podn Pkp1 Sdc3 Gpa33 Fam107b
Abl2 PRAMEF5 Mia3 Spata6 Ppcs Ppih Lgr4 Lrrc8c Ski Fbxo28 OR10T2 Ralgps2 Rpa2 Zswim5 Lhpp Rgs5 Akt3 Nadk Pax2 Psrc1 Gmeb1 Il15ra Lrp6 Atp6v1g3 Hax1
Adrb1 Dpyd Pfkp Epha10 Tas1r3 Kif5b Cap1 Txndc12 Bsnd Tie1 Zfp326 Exo1 Tmem53 Ubl4b Eno1 Kcnk1 Myod1 Epb41 Bcar3 Lamb3 S100a2 Rnf220 Crtac1 Ptprf Cd160
Phyhipl PPIAL4E Nme7 Trim62 Slc35a3 ZNF648 Angptl3 Ror1 Tmem54 S100a11 Zbtb8b Brdt Ctss Man1a2 Slc19a2 Pgbd5 Tnfrsf9 Ccdc24 Wdr37 Ipp Fbxo2 Zfp691 Tnn Capn8 Exosc10
Olfml2b Lhx8 Fhad1 Snrpe Ubiad1 Stil Kcna2 Sec22b Chrnb2 Ythdf2 Rsbn1 Map3k8 Nppb S100A7 Ssu72 MAP1LC3C Plekha7 PPIAL4C Pfkfb3 Rcor3 Tspan18 Mpl Nudc Trim11 AKR7L
Fcgr4 Bsdc1 Prkab2 Trim67 Hook1 Col11a1 Cadm3 Slc25a44 Bcas2 Zmynd12 Ch25h Rsu1 Btf3l4 Leprot Tnfrsf4 Syt2 Negr1 Lhx4 AGAP6 Sh3bgrl3 Sort1 Mfsd2a Lpar3 Depdc1a Arnt
Esrrg Zbtb17 Oaz3 Klhl20 Mbl2 Slc39a12 Frrs1 Sox13 Pias3 Ttc22 Muc2 Ifi204 Tspan15 Hmcn1 Runx3 Lgi1 Taf12 Prkcq AGAP4 Vav3 Gjb4 Tnfrsf8 Wee1 Pcbd1 Nrp1
Elf5 Prf1 Cth Epc1 Pik3cd Nrg3 Csf1 Cacna1e Pigk Zfp281 Arl5b C1qb Dbt C2cd3 Gng12 Clybl Ifi211 Klhl21 Bmp8b Tesk2 Gbp2b Prkacb St6galnac3 Nhlh2 Igsf21
Usp33 Il23r FCN3 She Clstn1 Rwdd3 Fhl3 Rer1 Ak5 Per3 Ctsk Ptp4a2 ZNF33B Actrt2 Kif14 CD1E OR5AK2 Pla2g2f KIAA0040 Creb3l1 Tgfbr3 Npl Lmo4 Ndufs5 B3galnt2
Dvl1 Pdss1 Tyw3 Slc6a17 Nek7 Nfkb2 Rgs8 Gucy1a2 Efhd2 Nphp4 Pdgfd Slc35f3 Ddr2 Heyl E2f2 Tsen15 Stxbp3 C4bp Morn1 Fabp3 Chia1 Hpdl Slamf9 Zmynd11 Disp1
Mapk8 Mfn2 Pnrc2 Dhdds Ssx2ip Cr1l AMY1C Cr2 Syf2 BEST4 NBPF10 Casq2 Gabrd Hpse2 Crb1 Gad2 Gpatch2 Wnt4 Extl1 Ptafr Zdhhc18 KIAA1522 Cited4 Itpkb Ephx4
Pdzd8 Dennd2d Rspo1 Atp2b4 Prpf38a Dusp23 Ntng1 Extl2 Hsd3b1 Aplnr Rab4a L1td1 Agl Msh4 Ptgfrn Plch2 Slc25a24 LYZL2 Rpe65 Unc5b Dnajc11 Irf2bp2 Tcea3 Dennd1b Tas1r2
Gpr25 Ppie Toe1 Mtor Dmbx1 Otud1 Amigo1 NBPF15 Pigv Lce6a Foxj3 Mthfr CYP4A11 Pars2 Nbl1 Reep3 Uts2 Fcrl2 Anp32e Samd11 Megf6 Fbxo44 Syt13 Slc27a3 Qsox1
Actn2 Acadm Lingo4 Aknad1 Polr3gl Rasal2 Nt5c1a Hsd17b7 Gja5 Lpgat1 Masp2 Rpl11 Ank3 Cdc20 Stx12 FAM183A Lyst Pmvk Camk2n1 PPIAL4G Vamp4 Clca1 Tet1 Agrn Cnih4
Slc29a3 Cd164l2 Sec16b Tarbp1 Aadacl3 Hao2 Clcn6 Cxcl12 Rcan3 Taf3 Cacnb2 Wac Msto1 Dnajc6 Camk1g Comtd1 Pik3c2b Ube4b Pkn2 Foxd3 Cep350 Fam131c Ttf2 Prox1 Ldlrad2
Nebl Mysm1 C8b Igsf3 Lrrc52 Nenf Ube2u Foxe3 Agtrap Ahcyl1 Macf1 Tmem200b Dnm3 Padi4 Ier5 Sesn2 Mki67 Fdx1 Ifi44 Raver2 Klhl17 Fubp1 Vwa5b1 Spsb1 Necap2
Ift25 Phgdh Trnau1ap Xkr8 CHI3L2 Guca2a Nfia Tbce Glul Klhl12 Pax7 Pard3 Prg4 Tor1aip2 Hrnr Lrrc47 Ptger3 CD58 Abi1 Lrrc40 Cda Rps8 Gale Gja8 Rasgef1a
Cd101 Epha2 Slc30a10 Gon4l Prdm16 Myom3 Rhd Rgs4 Bms1 Pafah2 Fam163a Kcnq4 Uqcrh Tcf7l2 Degs1 Rbbp5 Tekt2 Chrm3 Plac9 Rgs16 Elovl1 Trnp1 Slit1 Nrbf2 Ttc4
Ephb2 Pappa2 KIAA1217 Rab3b Tmem82 Akr1a1 Vps13d Rnasel Sync Hps1 Celf2 Bmp8a Clcnkb Picalm Ngf Btbd19 Hes2 Adam30 Sh2d1b1 Ap3m1 Gpatch3 Lsm10 Myo3a Paqr7 ZNF678
Hhex Bbox1 Klhdc7a Cacna1s Aspm Selp Dio1 Commd3 Eif2b3 Hlx Alg6 Camk1d Pip5k1a Kndc1 Nps Piwil4 Gpr61 Stmn1 Noc2l Clspn Sephs1 Slc5a9 Mkx Kcna3 Prpf18
Ivns1abp Padi2 Cgn Capn2 Ryr2 Prkcz Nfyc Asb17 Oscp1 Prkaa2 Rps6ka1 Trim63 Serinc2 Agmat Or6n2 Psmb2 Dnajc8 Cd84 Zfp683 SLC22A9 UQCRHL Tmcc2 AU040320 Ubxn10 OR10K1
Jun Fmo1 Scyl3 Lelp1 Tmem51 Pramel13 Il10 Crem Padi3 Rap1gap Lce3e Rabggtb Pter Catsper4 Ide Zfp503 Sass6 Elf3 Ptpru Gpr37l1 Hcrtr1 Lyzl1 Ctbs Hmgb4 Sh3glb1
Rpl22 GLYATL1 Acp6 Hells Dtl Tiprl Arhgef16 C1qc AMY1B Elavl4 PRAMEF19 Dpt Ahctf1 Rbbp4 Tnni3k Vps45 Ddah1 Nek2 Edn2 Aim2 Srgap2 Xpr1 Palmd Rgs7 H6pd
Gbf1 Ildr2 Acot7 Eeig2 Ccdc27 Tmem50a Cd34 Cdcp2 Med18 Gatad2b Fam171a1 Clcnka Nav1 Rhou Ddi2 Klf6 Oma1 Bud13 Fgfr2 Ptch2 Slc1a7 Zfp637 Cyp26a1 Capzb Cripto
Traf3ip3 Thrap3 Kmo Srm Nmt2 Ptpn5 Nr0b2 Klf17 Bend5 Lrrn2 Entpd1 Ephx1 Pla2g2d Nkx6-2 Tmem72 Ankrd26 Tnfrsf1b Hmgn2 Hspa12a Neurog3 Prelp Otud3 Wdr3 Ak2 Rgsl1
Fndc5 Aida Dffb Egln1 Abtb2 Gata3 Grik3 Itih5 Tars2 Tmem26 Man1c1 Prkg1 Trim33 Sirt1 Crnn Sfn Gpr161 Zcchc17 Clcc1 Frmd4a OR10R2 Zfp239 Ybx1 Il12rb2 Spag17
Tmem222 Snip1 Cela3b Ebf3 Mef2d CDK11A Ccdc6 Celf3 Ankrd13c NBPF4 Csmd2 Abca4 Nppa Ate1 Rad54l Rassf5 ZNF438 Rcc2 Pogz Tmem52 Ush2a PRAMEF7 Arf1 Pcsk9 Rab3gap2
Barhl2 Arhgap22 Khdrbs1 Hhat Hnrnpu Nup210l Cfh Arhgap29 Sycp1 Dnase2b Oit3 Srrm1 Tnfrsf14 Gpr157 Fank1 Tnfrsf18 Gbp4 A1cf Olfml3 Sfpq Rbmxl1 Ambra1 Dnajb4 Rassf10 Slc44a5
Abcd3 Kcnc4 Oat Myoc ZNF248 Crct1 Grhl3 Gjd2 Dr1 Mcl1 Gng5 Ebna1bp2 ZNF25 Dip2c Rnf11 Fzd8 P4ha1 B3galt2 Asah2 Mixl1 Gpr52 Cpn1 Slc2a1 Trp53i11 C1ql3
Them4 Gjd4 Gclm Golph3l Taf13 Dock1 Nid1 Scmh1 Mrps14 Mutyh Grem2 Cept1 Spata17 Hspg2 Kcnt2 Sprr4 Wars2 Pde4dip Fam78b Pax6 Nuak2 Cyp4b1 Prmt6 Acot11 ANKRD30A
Tfam Pdzk1 Med8 Stam Ccar1 Mknk1 Pigc Ccdc30 Cttnbp2nl Dhx9 GPR89B Gpx7 NBPF3 Galnt2 Zwint Blzf1 Phf13 Prss38 Plod1 Slc30a2 Jmjd1c Gnb1 Tmem39b Rxrg Btrc
Fam25a Exoc6 ATAD3B F5 Cdca8 Fnbp1l Rbm15 OR4F5 Psen2 Foxi2 Cnksr1 Slc16a1 Pdzk1ip1 Smyd3 Kcna10 Capn9 Fam151a Gtf2b Adamts14 Bcl10 Asap3 Sdccag8 Pum1 Arhgef10l Tnr
Fbxo42 Nkain1 Dcaf8 Akr7a5 Or10j5 Dclre1c Chst3 Nol9 PRAMEF1 Arhgef11 Them5 Ipo13 Bicc1 Tlr5 Sema4a Pex10 Tprg1l Slc25a34 Frmpd2 Gfi1 Cd247 Rpf1 Etv3 Kcnk2 Lrrc18
ITLN2 Lrriq3 Vcam1 Cnih3 Fam13c Cd2 Pla2g2c Rnf115 Sorbs1 Avpr1b Cpeb3 Cntn2 Lrrc8b Ensa Ecm1 Jak1 Prdx6 Fcrl5 Atp1a4 Miip Ppt1 Il2ra Lce1m Npr1 Ctnnd1
Zeb1 Prdm2 Maneal Vash2 Icmt Pglyrp4 Chd5 Nsun6 Tmco1 Ttc13 Ifi44l Cenpf Slc44a3 Hmgcs2 Ppp1r8 Mcoln3 Col9a2 Fam20b Cdk11b Padi1 Gpn2 Pik3r3 Ccdc17 Or5an1 Angptl1
Usp24 Lgr6 Tdrd5 Snx7 Inpp5b Hhipl2 Rptn CYP4Z1 Kdm1a Gpr158 Atg4c Alg14 Dpcd Ppp1r15b Uhmk1 Arhgap12 Trp73 Tmem61 Gm20552 Meig1 PPIAL4D Cd1d1 Kif21b Dpm3 Cenpl
Glmn Mgst3 Htr7 Efna1 Rps27 Ccdc3 Iffo2 Hspb7 Nr5a2 Sccpdh Agt Snx27 Trim45 Mad2l2 Lzic Opn4 Ppp2r5a Zmym1 Pusl1 St6galnac5 Fmo4 Hdac1 Ca6 Ahdc1 Tacstd2
Cd46 CFHR5 Rab18 Inpp5a Mrto4 Pigm Itgb3bp Echdc2 Marcksl1 Dap3 Dlgap3 Fggy Syt14 Kncn Wnt9a Spock2 Batf3 Btbd8 Slc45a1 Ctrc Ptchd3 Mtf1 Krtcap2 Bambi Casz1 Cacybp
Ajap1 Dcaf6 Fbxo6 Fam89a Txlna Hfm1 YY1AP1 Sema6c Hkdc1 Nsl1 Cldn19 Olfm3 Col13a1 Ldlrad1 Slc35d1 Usp48 CLCA4 Zranb1 Tmem201 St7l Tmem69 Lin9 Dmrtb1 Rit1 Phactr4
Map7d1 Mtf2 Rcn1 Gpr137b Gpr153 HES4 NBPF6 Rragc Nmnat1 Hyi Sfmbt2 Smndc1 Dars2 Celsr2 Rnf19b Fasl Sf3a3 Edem3 Isg15 Cyp4x1 Tnfsf18 Apobec4 Pdik1l Cyb5r2 Serbp1
Hivep3 Magi3 Rgs18 Rps24 Slamf1 Itgb1 Cd55 Wnt2b Efna3 Smap2 Wdfy4 TDRD10 Rere Slfnl1 Glis1 Wdr11 PRAMEF14 Tacr2 Gipc2 Dock7 Lgals8 Smyd2 Ints7 Psmb4 Otud7b
Kcnd3 Rab42 Mllt10 Syde2 Csgalnact2 Scp2 Bend7 Creg1 Rbp7 Agbl4 Sprr2g Dffa Zbtb41 Plekhm2 DCDC1 Samd13 TP53BP2 Mpzl1 Rbm34 Cc2d1b Serpinc1 Zyg11a Spocd1 Aph1a Tssk3
Ccnd1 Gpr3 Mov10 Rbm17 Arhgap21 PRAMEF15 Rd3 Kcnab2 Slc30a1 Rims3 Adarb2 Fam43b Mier1 CYP2C8 Fndc7 Igfn1 Gphr Plekho1 Sike1 Pou2f1 Gja4 Hipk1 Ptbp2 Phc2 Cnn3
AKR7A3 Gjb5 Mib2 Urod S100a6 Gpbp1l1 Vangl2 S100a10 Slamf6 Xcl1 Tchh Hs2st1 Tm2d1 Timm23 Yme1l1 Uck2 F3 AKR1C3 Tspan1 AQP10 Urb2 Tnnt2 Rgs1 Mpped2 Mapkapk2
Dram2 Slc9a1 FCGR1A Rnf186 Tmco4 Wasf2 Mael Lmx1a Oxct2a Pgm1 Tnfsf4 Pdpn Pla2g5 Dkk1 Ssbp3 Kdm4a Sorcs1 Kif20b Tmem278 Casp9 Pla2g2a Sprr2e Lck Kif2c Dcdc2b
Vamp3 KIAA1614 Zranb2 Rc3h1 Nuf2 Col16a1 Eif4g3 Setdb1 Flvcr1 Gstm5 Htr6 Atf3 Or6y1 Lrp8 Insl5 Map3k6 Lrrc8d Cdk1 fh Stk40 Zyg11b Tbx19 Calml3 Gm13377 Dnajc16
Atp13a2 Ube2q1 Crp Dmbt1 Ubxn11 Zfp697 Rnf187 Enah Dab1 Hnrnpr C1qa Fmod CELA2B Tmco2 Tmed5 Pink1 Ttll10 Chml B3galt6 Susd4 Cela2a Vtcn1 Dennd2c Matn1 Eif3i Slc2a7
Ddx20 Sipa1l2 Zmpste24 Arid4b Rnf207 Dhrs3 Ucn3 NBPF1 CALML6 Ankrd45 Cog2 Cep170 Mark1 Fcer1a Spen Psmd4 Mrpl55 Zbtb40 Dnah14 Evi5 Dbx1 Lin28a Ube2t Zfp593 Cstf2t
Ube2j2 Zzz3 Espn Parp1 AKR1C4 Hpcal4 Ash1l Lrrtm3 Prpf3 Mecr Prdx1 Atp1b1 Smg7 Mcoln2 Ifi209 RHCE Gnat2 PGBD3 Kdm5b Phtf1 Zfp687 Yipf1 Sdhb Eif3m Zscan20
Mmachc Gadd45a Mul1 Tmem125 Sytl1 Hes3 Thap3 Ints3 Cd244a DIRAS3 Cdc42 Myof Fam76a Cubn Nexn Ccdc28b Lrrc42 Dnali1 OR10J1 Eri3 Tinagl1 Aadacl4 Atad3a Zc3h12a Rnf2
Ldlrap1 Gdap2 Astn1 Aldh9a1 Drc8 Cryz F13b Kif1b Gjb3 Mrps15 Obscn ATAD3C Eya3 Adar Atp1a2 Pank4 Disc1 Eps15 Uchl5 Gm16385 Meaf6 Ctnnbip1 Echdc3 Htr1d Il19
Upf2 Rhbdl2 Sertad4 E2f8 Lix1l Optc Cd53 Lyplal1 Rtkn2 Adora3 XCL2 Cela3a Gbp6 Nfasc Fam177b Rpap2 Plekhn1 Lrig2 Sdf4 Kank4 Msrb2 Sox6 Ubr4 Arhgef19 FCGR2C
Slc6a9 CYP4A22 Col24a1 Pld5 Zfyve9 Herc4 Slc16a9 Rps6kc1 Ptprc Ttll7 Ccny Taf5l Pou3f1 Yrdc Angptl7 Or10z1 Usp6nl Lamc2 FCRL4 Pcdh15 Ptgs2 Camta1 Errfi1 Ncstn Gstm1
Kctd3 Trappc3 Acta1 Zbtb8os Gbp5 Trim8 Nasp Gnai3 Inpp5f Gpam Dnajc1 Ece1 Nsun4 Tspan2 Ccdc18 Gdpd4 Pex14 Rgs2 Dmap1 Slc26a9 Dph5 Ccnl2 Cmpk1 Kti12 Gabpb2
Rcc1 Ly9 LCE1A Mrps21 Cd44 Svil Pglyrp3 Lypla2 Kifap3 Cnnm2 Ptf1a Arid5b Col8a2 Cnr2 Rprd2 Il20 Cdc7 Ado Zmym4 Trub1 Nhlrc2 Fxyd4 Golga7b Pitrm1 ZNF644
Zfp365 Pdlim1 S1pr1 Kcnn3 Nudt5 Pip4k2a Cachd1 Acbd6 Tada1 Blnk Slc16a4 Akr1e1 Etnk2 Mast2 Slc2a5 Hes5 Kif11 Hmx3 Ncf2 Oprd1 Rgs13 Clic4 Luzp1 Fmo2 Gbp7
Rpl5 Cfhr3 Sh3pxd2a Mybphl CYP2J2 Wdtc1 Cd48 Ttc17 Sorcs3 Lrrc41 Ascc1 Bcl9 ZNF487 Tchhl1 Plxdc2 MMP23B Lcor Srp9 Pabpc4 Cd52 Pomgnt1 Mxra8 Gbp3 Capza1 Slc36a4
Rgs21 Atpaf1 Stx6 Pbx1 Kif17 Cdc42bpa Lbr Acbd3

Gene list: CDX2 21074721 ChIP-Seq CACO-2 Mouse
Study: PMID:21074721
